neuronal ion channel clustering
Homo sapiens, Harmonizome dataset GO Biological Process Annotations 2025

The process in which voltage-gated ion channels become localized to distinct subcellular domains in the neuron. Specific targeting, clustering, and maintenance of these channels in their respective domains are essential to achieve high conduction velocities of action potential propagation. (Gene Ontology, GO_0045161)

Link: http://amigo.geneontology.org/amigo/term/GO:0045161
Set type: biological process
Association: gene-biological process associations from curated gene annotations
Measurement: association by literature curation

Genes (9):
- MYOC (myocilin)
- AGRN (agrin)
- MTCH1 (mitochondrial carrier 1)
- CNTNAP2 (contactin associated protein 2)
- PICK1 (protein interacting with PRKCA 1)
- NRCAM (neuronal cell adhesion molecule)
- CNTN2 (contactin 2)
- SPTBN4 (spectrin beta, non-erythrocytic 4)
- KCNIP2 (potassium voltage-gated channel interacting protein 2)
